regulation of calcidiol 1-monooxygenase activity (GO:0060558)
Homo sapiens, miEAA, GO Annotations indirect mature

microRNAs (59):
- hsa-miR-3679-3p
- hsa-miR-7704
- hsa-miR-1293
- hsa-miR-4691-5p
- hsa-miR-4659b-3p
- hsa-miR-6749-5p
- hsa-miR-125b-5p
- hsa-miR-7151-3p
- hsa-miR-6792-3p
- hsa-miR-3195
- hsa-miR-6756-5p
- hsa-miR-615-5p
- hsa-miR-124-3p
- hsa-miR-548h-3p
- hsa-miR-214-5p
- hsa-miR-942-5p
- hsa-miR-548ac
- hsa-miR-6826-3p
- hsa-miR-548aq-3p
- hsa-miR-6807-5p
- hsa-miR-3165
- hsa-miR-122-5p
- hsa-miR-8071
- hsa-miR-548j-3p
- hsa-miR-27b-3p
- hsa-miR-4731-5p
- hsa-miR-548aj-3p
- hsa-miR-6887-3p
- hsa-miR-6795-3p
- hsa-miR-363-5p
- hsa-miR-6748-3p
- hsa-miR-548ae-3p
- hsa-miR-4766-5p
- hsa-miR-1262
- hsa-miR-548z
- hsa-miR-2861
- hsa-miR-548bb-3p
- hsa-miR-548ah-3p
- hsa-miR-6766-5p
- hsa-miR-7155-5p
- hsa-miR-4438
- hsa-miR-153-5p
- hsa-miR-4483
- hsa-miR-548d-3p
- hsa-miR-6736-5p
- hsa-miR-1250-3p
- hsa-miR-4279
- hsa-miR-548am-3p
- hsa-miR-580-3p
- hsa-miR-4701-3p
- hsa-miR-6735-3p
- hsa-let-7a-5p
- hsa-miR-6880-5p
- hsa-miR-4446-5p
- hsa-miR-504-3p
- hsa-miR-548x-3p
- hsa-miR-6745
- hsa-miR-4659a-3p
- hsa-miR-6741-5p
